GABA(A) receptor pi (GABRP)
Therapeutic Target Database, literature-reported target

Gene: GABRP
Synonyms: Gamma-aminobutyric acid receptor subunit pi; GABA(A) receptor subunit pi
Function: GABA, the major inhibitory neurotransmitter in the vertebrate brain, mediates neuronal inhibition by binding to the GABA/benzodiazepine receptor and opening an integral chloride channel. In the uterus, the function of the receptor appears to be related to tissue contractility. The binding of this pI subunit with other GABA(A) receptor subunits alters the sensitivity of recombinant receptors to modulatory agents such as pregnanolone.

Drugs by highest clinical status
Investigative: TBPS (blocker (channel blocker))
